Gene set: MP_INCREASED_SUSCEPTIBILITY_TO_AGE_RELATED_OBESITY
Species: Mus musculus
Database: MSigDB 2026.2.Mm, Mammalian Phenotype Ontology
Description: increased probability of excessive weight gain that is progressive with age
Exact source: MP:0003212

Members (28):
Pik3c2a Cspg4 C2cd5 Npbwr1 Pyy Ubb Il1r1 Il18 Sst Bbs4 Prkag2 Fdx2 Sqstm1 Ldah Tub Ghrhr Prox1 Npy6r Lepr Htr2c Zeb1 Ank2 Bdnf Hcrt Ntrk2
Nhlh2 Wrn Mecp2
